Organism: Homo sapiens
Source: Harmonizome dataset CCLE Cell Line Gene Mutation Profiles
Set type: cell line
Association: gene-cell line associations by mutation of gene in cell line
Measurement: gene mutation by hybrid capture sequencing

Genes (100):
TTN, ECM1, MAML3, DGKB, CASP9, MTUS2, RBM15, EPHA6, AKAP9, KLK7, DST, CREB3L2, TSC2, MAF, GRIA3, ETV5, PDGFRA, GADD45A, AKT2, RPS6KL1, BRDT, GUCY2C, MAP3K1, AKAP4, EIF5A2,
FLNA, TP53, CTNNA2, MFSD2A, AURKC, NPM1, RBPJ, CBL, EIF3A, MN1, LRP1B, NR1H2, NPR1, FLI1, CLTCL1, HIF1A, TLK1, RB1, ERBB3, ERBB4, NEXMIF, BCR, MSH3, PTCH1, FMN2,
VEGFC, ALPK2, CSMD3, WNK2, LATS2, ALPK1, ADGRG4, SERPINB4, ZAP70, EP300, EPHB6, PAX3, N4BP2, LRRC7, TMEM123, ADAMTS20, WNT1, TEC, ACACA, CDK11B, STK31, MAML2, ITPR2, NOS3, COQ8A,
PRKDC, ADAM17, INHBA, PAX5, COL14A1, MAP3K5, NCOA2, NCAM1, EPHB1, KDR, FGFR3, FN1, RPS6KC1, BTG1, SKIL, CEP43, ILK, COL18A1, HNF1A, ADAM28, STK25, NFIA, CSF1R, STK11, SIK3

Set: NCIH2029
disease: carcinoma; small cell lung cancer (lung primary) (Cell Line Ontology, CLO_0008040)
